Organism: Homo sapiens
Source: Enrichr library Rummagene kinases
Set type: gene sets mined from supplementary tables of open-access papers
Resource: https://rummagene.com/

Genes (56):
- BIRC8 (baculoviral IAP repeat containing 8)
- CCN6 (cellular communication network factor 6)
- STMN1 (stathmin 1)
- STX11 (syntaxin 11)
- STXBP2 (syntaxin binding protein 2)
- SUFU (SUFU negative regulator of hedgehog signaling)
- SUZ12 (SUZ12 polycomb repressive complex 2 subunit)
- SYN3 (synapsin III)
- TCN2 (transcobalamin 2)
- TEK (TEK receptor tyrosine kinase)
- TEKT4 (tektin 4)
- TERT (telomerase reverse transcriptase)
- TET2 (tet methylcytosine dioxygenase 2)
- TGFBR2 (transforming growth factor beta receptor 2)
- TLE1 (TLE family member 1, transcriptional corepressor)
- TLE4 (TLE family member 4, transcriptional corepressor)
- TMEM127 (transmembrane protein 127)
- TMPRSS2 (transmembrane serine protease 2)
- TNFAIP3 (TNF alpha induced protein 3)
- TNFRSF14 (TNF receptor superfamily member 14)
- TNFRSF17 (TNF receptor superfamily member 17)
- TNFRSF19 (TNF receptor superfamily member 19)
- TOP1 (DNA topoisomerase I)
- TOP2A (DNA topoisomerase II alpha)
- TP53 (tumor protein p53)
- TP63 (tumor protein p63)
- TPMT (thiopurine S-methyltransferase)
- TRAF2 (TNF receptor associated factor 2)
- TRAF3 (TNF receptor associated factor 3)
- TRAF5 (TNF receptor associated factor 5)
- TSC1 (TSC complex subunit 1)
- TSC2 (TSC complex subunit 2)
- TSHR (thyroid stimulating hormone receptor)
- TTF1 (transcription termination factor 1)
- TUBB3 (tubulin beta 3 class III)
- TYMS (thymidylate synthetase)
- TYR (tyrosinase)
- U2AF1 (U2 small nuclear RNA auxiliary factor 1)
- UGT1A1 (UDP glucuronosyltransferase family 1 member A1)
- UNC13D (unc-13 homolog D)
- VEGFA (vascular endothelial growth factor A)
- VHL (von Hippel-Lindau tumor suppressor)
- WRN (WRN RecQ like helicase)
- WT1 (WT1 transcription factor)
- XIAP (X-linked inhibitor of apoptosis)
- XPA (XPA, DNA damage recognition and repair factor)
- XPC (XPC complex subunit, DNA damage recognition and repair factor)
- XPO1 (exportin 1)
- XRCC1 (X-ray repair cross complementing 1)
- YAP1 (Yes1 associated transcriptional regulator)
- ZAP70 (zeta chain of T cell receptor associated protein kinase 70)
- ZBTB20 (zinc finger and BTB domain containing 20)
- ZNF217 (zinc finger protein 217)
- ZNF703 (zinc finger protein 703)
- ZRSR2 (zinc finger CCCH-type, RNA binding motif and serine/arginine rich 2)
- ZRSR2P1 (ZRSR2 pseudogene 1)

Gene set: PMC6343684-kcbt-20-01-1504720-s001.docx-0-STK11 STK11
Study: PMC6343684
